Set: Mitochondrial myopathy with diabetes
Species: Homo sapiens
Database: Enrichr library Rare Diseases AutoRIF ARCHS4 Predictions
Set type: genes associated with a disease
Resource: https://amp.pharm.mssm.edu/geneshot/

Genes (200):
C8A, TAF15, SUPT6H, ANGPTL3, PHRF1, ANKRD52, KNG1, INTS1, DLST, SLC22A7, BAG6, CCAR2, AKR1C4, PRKCSH, SLC38A10, NUCB1, NACC1, BLTP2, DUS1L, SZRD1, DNM2, MST1, LRP5, ALDH4A1, ILRUN,
ACSM5, CPB2, SERPINA4, PRPF8, DDX54, SART1, INPPL1, CARM1, UBR4, ITIH4, POM121, PACSIN2, ORM2, FURIN, GAK, PTBP1, APH1A, RAB35, ZNF598, CALR, HNRNPUL1, MAT1A, RUSF1, WDR81, MAPKAPK2,
APOC4-APOC2, CNOT3, NOMO1, REPIN1, RXRA, POR, NAGLU, BAAT, SYMPK, PCK2, ALB, AKT1, ZNF865, GJB1, DHX37, CLPTM1, SLC39A14, USP19, TAOK2, DPYS, SCAF1, PSMD3, RAVER1, TRIM28, CLASRP,
LONP1, DHX38, AKT1S1, CAD, IRAK1, KDM5C, APOA5, SLC4A2, PCYT2, SCRIB, PROC, CMTR1, HDGF, SURF4, HPD, HYOU1, OGFR, KIAA2013, GATAD2A, EIF3B, TRAF7, INCENP, SEPHS2, SLC39A7, ZDHHC5,
P4HB, F9, ESRRA, TMEM259, PRPF19, REXO1, NPLOC4, MAFK, AMDHD2, BSG, ATXN7L3, SLC22A1, HPR, NDOR1, C8B, KHNYN, UGT1A4, FLII, ANAPC2, PRRC2A, ATAD3A, POLRMT, UPF1, SDF4, MYBBP1A,
PES1, MOGS, EIF4G1, NUP210, PCNX3, STRN4, KHSRP, ERF, CAPN15, NOP9, KLF16, CCDC71, ACIN1, ARG1, SLC26A1, EPHX1, HIRA, HAO1, VARS1, GCN1, SND1, NELFB, CERS2, DIAPH1, SLC25A10,
RPTOR, SKIC2, SMARCD2, GANAB, PTPA, DCAF15, HCFC1, SEC16A, SENP3, SLC2A2, LRRC59, ITIH1, PLCB3, SEC61A1, ARFGAP1, VTN, AP3D1, UBTF, PIEZO1, ISY1-RAB43, GNB2, SRCAP, PPP6R1, UGT2B4, FBRS,
TMEM63B, EEF2, ORM1, PBX2, F2, CSNK1G2, HDLBP, SMG5, INF2, CLUH, SEPTIN9, CHERP, MGAT4B, ATXN2L, TKT, CLCN7, SERPINC1, XAB2, PLG, HNRNPL, AMBP, U2AF2, MTND4P20, DAZAP1, HP
